microRNA set: negative regulation of prostatic bud formation
Species: Homo sapiens
Database: miEAA, miRPathDB GO Biological process mature

microRNAs (1):
hsa-miR-516a-3p
